Ciliated cell:Lung
Homo sapiens, Enrichr library CellMarker Augmented 2021

Set type: marker genes of a cell type
Resource: http://biocc.hrbmu.edu.cn/CellMarker/

Genes (276):
CIMAP1B, HBB, LIAT1, CTF1, GALC, PPP1R7, LRRC10B, TMEM107, MGMT, CSTPP1, TUBA4B, IFT43, AKAP14, IQCE, CWH43, CCDC81, RITA1, CCDC33, IK, DNAAF11, ZNHIT2, PIERCE1, KIF9, LAP3, MIA,
PRDX1, DYNLL1, CD59, RUVBL2, CYP4B1, CALM1, UGDH, CKB, TSPAN1, EFHC2, STMND1, TEKT1, CAST, RRAGA, MAPRE3, MTSS2, DAW1, MORN5, SPAG6, SAA4, SPA17, RSPH4A, C11orf52, CCL15, CIMIP1,
DYNLT4, CYSTM1, AMZ2, LRRC45, LRRC46, VCF2, LOC728392, SPAG16, ODAD4, ACAD11, IFT22, STOML3, ERICH2, SLAIN2, LOC388780, SAA2, LXN, ALDH3B1, IFT52, INO80B, NME7, GPR162, TSPAN19, DNAI7, PSENEN,
UCP2, HMGN3, C2orf81, FXYD3, FUZ, CIB1, UNC119B, DPCD, B9D2, HS3ST6, AGBL5, ARHGAP39, ALDH3A1, APOBEC4, GPX4, FBXW9, CTSS, GET1, FBXO15, RBKS, EBNA1BP2, LRRC34, CARS1, IGFBP7, SNTN,
DYNLRB2, DALRD3, ERICH5, CCDC74B, DNPH1, PAIP2, DRC2, CST6, NME5, ANKRD65, SCGB2A1, ENKUR, DMKN, CAPSL, RUVBL1, DNAJB2, HSPBP1, VRK3, PACRG, IQCK, SOD1, SPMIP6, TM9SF1, RTP4, ROPN1L,
FAM174A, ENDOG, ARLN, VIM, ERF, CYGB, UFC1, HIPK1, RPA3, ODAD2, C11orf97, ZDHHC1, ORMDL2, KIF19, AK1, TRIM32, SAA2-SAA4, PRKAR1A, IFT46, PPIL6, ISCA2, ANKRD66, FOCAD, LRRC23, DNAAF6,
IQCH, MSRB1, PLEKHB1, ARL3, CCN2, DRC1, NAT14, FAM216B, HOATZ, RSPH1, TMEM190, CIMAP3, KLHL13, CCDC181, ZMYND12, C12orf75, DNAAF8, PSCA, KCNE1, PRPS1, BTBD3, PRDX5, CFAP144, EZR, H1-2,
CTBS, KCNRG, TMEM254, CALML4, SSB, ULK4, SDHC, CTXN1, H2AC19, AGR3, PITPNM1, PLAAT2, TUBB4B, CFAP276, AZIN1, CFAP141, CIMIP2B, IFI27, PIH1D2, B9D1, RHPN2, TUBA1A, H2BC5, CFAP251, PLAC8,
MAPK8IP1, POLR2I, CYB561A3, ALDH9A1, NHLRC4, SMIM22, TMEM231, ENPP5, FAM229B, TSTD1, JOSD2, WDR54, DRC9, DYNLT1, ANG, DNAL4, RIIAD1, RRAD, LRWD1, DYNLT2B, HSP90AA1, LRRC73, DNAAF3, DNAI4, CRIP1,
CCDC60, MYCBP, BBS9, PNMA1, STX2, EFCAB10, APOO, CFAP90, PSMB10, ANKRD37, IFT57, CAPS, BSCL2, SRI, PLAAT3, DYNC2LI1, KLHDC9, AHSA1, FAM81B, WDR38, BASP1, TOMM34, CBY1, CETN2, MLF1,
EEF2K, C5orf15, AP3M2, ATF3, MORN2, CIBAR2, H2AJ, B3GNT7, TPPP3, VWA5A, CCDC170, ECRG4, NQO1, STYXL1, TCTN1, PPP1R14C, DNAAF19, ZNF688, TPPP, LYPLA2, SPC25, H2AC18, SMYD2, VWA3B, CFAP95,
NSMCE1
